C2BBe1
Homo sapiens, Harmonizome dataset GDSC Cell Line Gene Expression Profiles

The C2BBe1 (brush border expressing) cell line was cloned in 1988 from the Caco-2 cell line by limiting dilution. (BRENDA Tissue and Enzyme Source Ontology, BTO_0005156)

Set type: cell line
Association: gene-cell line associations by differential expression of gene across cell lines
Measurement: gene expression by microarray

High expression (329):
SLC10A1, SPHK2, SLC37A4, CNNM3, SLCO2B1, GUCA2A, VTN, AHCY, PLEKHG6, SLC25A16, TFAM, RNF121, NAALAD2, SUCLG1, AHSG, TMEM97, KNG1, RRBP1, EIF4EBP2, CDHR5, PTCD1, APOC3, APOH, APOA1, ALPI,
SLC7A7, CKB, RGN, F10, TTLL2, LGALS2, SLC36A1, GNRH2, F7, APOA2, PNLIPRP2, HPX, SLC39A14, DHX35, EVX1, ARL15, SEMA4G, HSDL2, SULT2A1, SOAT2, SCAP, HAAO, BIN1, PLAGL2, MYL3,
SLC35D2, ASTE1, CISD1, AFP, APOB, SIDT2, ASGR2, APOM, TMPRSS6, HNF1A, WDR59, SERPINF2, GLB1, CIDEC, ALG8, GLUD1, UNC93A, ZG16, SNF8, SPATA20, SERPINA4, ECHS1, GPC5, IHH, FBLN1,
TTR, SLC2A3, SERPINC1, MEP1A, ACVR1B, LMTK1, ABCC6, ASXL1, AKR1D1, NHERF4, XYLT2, ACY1, POLDIP2, SLC22A11, CFTR, PGC, VIL1, MOCS1, LOC440895, COL2A1, LPCAT3, AURKA, TSPO2, PBLD, TRPC4AP,
F2, RHBG, TYRO3, SHLD2, ACF, GPC3, ARID3A, DNASE1, MRPL11, LCT, TOMM40, CLCN1, ITIH2, SLC38A3, RBP4, ADH6, TMCO6, MGMT, LOC440792, OAT, HMBS, BTN1A1, UPB1, CPA2, RPN2,
SCAND1, NAT8B, ALB, FGFR3, HDHD3, HSD3B1, NDUFC2, CDX2, GSTA1, APOA4, SERPINA10, ORM1, TFEC, NFRKB, MAPRE1, APLP2, CLUH, PRSS8, DIO1, TM4SF5, RALY, RAE1, STAU1, SLC6A4, PRSS22,
FGG, SLC26A3, HIC2, SMARCD1, SPINK1, CTRB2, UQCRC1, LIPC, CEBPA, GAMT, PSKH1, SLC25A30, CDC14B, HPN, FGB, SLC7A9, PLLP, DLX4, TMEM185B, UBE3B, SIRT3, CALM3, H2AX, MAPK3, CTNNBL1,
TSPAN6, BCL2L1, SFI1, HSD17B14, SLC2A8, TAC3, C4BPA, UBE4A, STARD7, CCDC51, MST1, GRTP1, TOMM34, SERPINA1, FZD4, ACAA1, SI, YTHDF1, FABP1, AGT, DERA, DOK4, PXMP4, CDH16, CDH17,
C4BPB, SLC7A6, KPNB1, POFUT1, ATP5MG, MTARC1, FZD5, LSM14B, LRP2, TEX11, SERPINA6, GJB1, KCNJ8, HABP2, SLC12A9, TRAPPC4, ZBED1, PDZK1, APOE, DBI, HMGCS2, FGFR4, ITPKC, UBB, EPHA1,
NR1H3, PLA2G2A, TRAK1, MED22, AMN, DNMT3B, POLL, CELA2A, LGALS14, ARSL, TGIF2, NDUFA9, NAB1, TJP3, TM4SF20, ANKRD40, CPNE1, PLPP1, GDPD2, GDF11, ZMYND8, PRR15L, ARFGAP1, FGA, VAPB,
FMOD, PGAP6, MSMB, TROAP, APRT, DHCR7, ZFP36L2, NR2F6, CYP2C19, CHST3, RBKS, TMEM177, SKP2, PCYT2, NCLN, APOC1, AAMP, TMEM41B, GABRA4, FTCD, ACTL7B, GATA6, ETFB, DIDO1, APOD,
MMP11, PUDP, NPC1L1, DPP4, PRMT7, GALT, FOXM1, TPD52L2, SHPK, PRR5, MRPL44, AMACR, NLK, KCNC2, ANXA9, TTI1, TPK1, PCSK7, CNTNAP2, ZNF652, EGR1, CELP, TFF2, GALNT6, IGF2,
ESRP2, UCKL1, MYO1A, EMC8, TTLL4, MED9, OTUB1, SLC26A6, SPATA2, DPM1, PPP2R1B, CHRNE, TRIM15, ABCA7, HYAL2, TMEM106C, QPRT, STAP2, UPK3A, TAAR5, GSTK1, KATNIP, PLCH2, ICAM4, NDUFV1,
SSTR3, PSAP, ACTL8, TM6SF2

Low expression (158):
RPF1, DR1, OTUD4, MTERF3, SELENOF, BTBD1, ZFAND5, SPAM1, TM2D1, DTWD1, RBBP4, CNTRL, TRIM45, YRDC, MEF2D, TTC19, SH3GLB1, AZI2, DPP8, YTHDF2, FIP1L1, TRIP12, BCAS2, ZZZ3, NOTCH1,
BRIX1, KIFAP3, GFOD1, ZNF85, EFL1, DNTTIP2, TRIM23, ATR, FAM120A, SRSF11, ASAP1, DNAJB4, ICE2, WDR7, CSGALNACT2, CNTNAP3B, SSX2IP, CDC37L1, IL5RA, RASA2, GCLM, TOGARAM1, RTCA, GUK1, CDK6,
IL1B, TAF2, ELAC2, ZNF12, ACYP2, UTP11, PTBP2, DUSP10, SLC25A32, NFKBIL1, MAP4K5, SLC25A12, CHMP5, CBR3, GTF2B, DMTF1, USP33, IFI16, RABEP1, ZNF250, ZNF184, VPS4B, MC1R, NFX1, CD83,
PIK3C3, ARPC5, ITGB3BP, PEF1, HOXB5, CD47, PKN2, SRSF4, PLPPR2, SMC5, ENY2, ACTR10, LRP8, TAP2, SLC39A6, PSMA5, TRIT1, ZC3H7A, SERBP1, KDM4A, ZBTB11, PPP2R2B, IDH3A, PPP1R8, RWDD3,
EXO1, FTSJ1, IQCK, SLC25A28, CDK17, MON2, GPBP1L1, RASSF3, APIP, NCR2, BNC2, ATP5PB, OSGIN2, PSMC1, CNBP, RFK, ZNF24, CLCC1, MNAT1, RFX7, DSTYK, HCFC2, CPSF6, KCNMB2, GK3,
MBD2, SNAPC1, COMMD10, CCDC91, LONRF3, NOL8, MMP12, RCBTB2, ISCA1, SMCHD1, PSG9, DNASE2, CYP1B1, RXYLT1, BNIP2, FST, POLR3D, TRPM3, ZNF146, BTN3A1, MFN1, PPM1A, OSGEPL1, ELOC, PPP1R7,
EXOC1, AQR, SOS2, ELF5, SMAD2, MARK1, ZNF706, NUP42
